Organism: Rattus norvegicus
Source: Rat Genome Database disease ontology annotations
Evidence codes: ISO sequence orthology

Genes annotated directly (1):
- Myl9 (myosin light chain 9): ISO from OMIM

Disease: Megacystis-Microcolon-Intestinal Hypoperistalsis Syndrome 4
A severe early-onset disorder characterized by impaired smooth muscle contractility in the bladder and intestines. Caused by compound heterozygous mutation in the MYL9 gene on chromosome 20q11. (OMIM)
Identifier: DOID:9006417
Synonyms: MMIHS4
Parent terms: is a megacystis-microcolon-intestinal hypoperistalsis syndrome
